Organism: Homo sapiens
Source: miEAA, miRWalk GO mature

microRNAs (17):
hsa-miR-1-3p, hsa-miR-106b-5p, hsa-miR-124-3p, hsa-miR-125a-5p, hsa-miR-155-5p, hsa-miR-199a-5p, hsa-miR-200c-3p, hsa-miR-203a-3p, hsa-miR-21-5p, hsa-miR-224-5p, hsa-miR-24-3p, hsa-miR-26b-5p, hsa-miR-27b-3p, hsa-miR-335-5p, hsa-miR-633, hsa-miR-744-5p, hsa-miR-9-5p

microRNA set: GO0042482 positive regulation of odontogenesis
